dilated cardiomyopathy
Homo sapiens, Alliance of Genome Resources disease annotations

An intrinsic cardiomyopathy that is characterized by an an enlarged heart and damage to the myocardium causing the heart to pump blood inefficiently.

Identifier: DOID:12930
Synonyms: congestive cardiomyopathies; congestive cardiomyopathy; dilated cardiomyopathies; LEFT VENTRICULAR DILATATION
Parent terms: is a intrinsic cardiomyopathy; is a Cardiomegaly
Child terms with annotated genes: dilated cardiomyopathy 3C (1); catecholaminergic polymorphic ventricular tachycardia 1 (1); dilated cardiomyopathy 2C (1); dilated cardiomyopathy 2D (1); dilated cardiomyopathy 2E (1); dilated cardiomyopathy 2F (1); dilated cardiomyopathy 2G (1); Carvajal syndrome (1); 3-methylglutaconic aciduria type 5 (1); hypertrophic cardiomyopathy 25 (1); dilated cardiomyopathy 1C (1); dilated cardiomyopathy 1CC (1); dilated cardiomyopathy 1A (4); dilated cardiomyopathy 1D (1); dilated cardiomyopathy 1V (1); dilated cardiomyopathy 1AA (1); dilated cardiomyopathy 1H (8); dilated cardiomyopathy 1G (1); dilated cardiomyopathy 1I (1); dilated cardiomyopathy 1NN (1); dilated cardiomyopathy 1E (1); dilated cardiomyopathy 1Z (1); dilated cardiomyopathy 1GG (1); dilated cardiomyopathy 1L (3); dilated cardiomyopathy 1JJ (1); dilated cardiomyopathy 1P (1); dilated cardiomyopathy 1J (1); dilated cardiomyopathy 2B (1); dilated cardiomyopathy 1B (1); dilated cardiomyopathy 1X (1); dilated cardiomyopathy 1KK (1); dilated cardiomyopathy 1W (1); dilated cardiomyopathy 1DD (1); dilated cardiomyopathy 1HH (1); dilated cardiomyopathy 1M (1); dilated cardiomyopathy 1II (1); dilated cardiomyopathy 1O (1); dilated cardiomyopathy 1EE (1); dilated cardiomyopathy 1S (10); dilated cardiomyopathy 1U (1); dilated cardiomyopathy 1R (1); dilated cardiomyopathy 1Y (1); dilated cardiomyopathy 1BB (1); dilated cardiomyopathy 1FF (1); dilated cardiomyopathy 2A (1); dilated cardiomyopathy 3B (1); dilated cardiomyopathy-hypergonadotropic hypogonadism syndrome (1); Dilated Cardiomyopathy with Left Ventricular Noncompaction (2); peripartum cardiomyopathy (1)
Evidence codes: IAGP association of genotype and phenotype; IDA direct assay; IEA electronic annotation; IEP expression pattern; IMP mutant phenotype

Associated genes (210):
- JAG2: implicated via orthology, IEA based on Ser (Dme)
- MBNL1: implicated via orthology, IEA based on mbl (Dme)
- TAFAZZIN: implicated, IAGP PMID:11896212
- PSEN2: implicated via orthology, IEA based on Psn (Dme)
- MAS1: marker via orthology, IEA based on Mas1 (Rno)
- NEBL: implicated, IAGP PMID:11140941
- LEPR: implicated, IAGP PMID:19337797
- BAX: marker via orthology, IEA based on Bax (Rno)
- EYA4: implicated, IAGP PMID:15735644
- RBM20: implicated, IAGP PMID:22466703; IAGP PMID:19712804
- CTSV: implicated via orthology, IEA based on Ctsl (Mmu)
- UCN: marker, IEP PMID:11087261; IEP PMID:14577573
- COL23A1: marker, IEP PMID:27936202
- CS: implicated, IDA PMID:10354207; IDA PMID:8252591
- COL16A1 (collagen type XVI alpha 1 chain): marker, IEP PMID:27936202
- TBX21: marker, IEP PMID:29564567
- TRPA1: implicated via orthology, IEA based on Trpa1 (Rno)
- MRGPRD: implicated via orthology, IEA based on Mrgprd (Mmu)
- TPM3: implicated via orthology, IEA based on Tm2 (Dme)
- ADRB2: implicated via orthology, IEA based on Adrb2 (Rno)
- TFAP2A: marker, IEP PMID:14752511
- IGF1: implicated, IDA PMID:11934830
- COL15A1: implicated via orthology, IEA based on Mp (Dme)
- CYP2C19: marker, IEP PMID:26893848
- HFE: implicated, IAGP PMID:11040018
- PDE9A: marker, IEP PMID:25799991
- CYP1A1: marker, IEP PMID:26893848
- DLL4 (delta like canonical Notch ligand 4): implicated via orthology, IEA based on Delta (Dme)
- IL10: marker via orthology, IEA based on Il10 (Rno)
- MMP14: marker, IEP PMID:11034943
- EDN1: marker, IEP PMID:10026353
- ACTC1: implicated, IAGP PMID:9563954
- DMD: marker, IEP PMID:19194174; IEP PMID:20373002 | implicated, IAGP PMID:12359139 | implicated via orthology, IEA based on Dmd (Rno)
- VCL: implicated, IAGP PMID:16236538
- PPCS: implicated via orthology, IEA based on CAB2 (Sce), Ppcs (Dme)
- RBP4: marker, IEP PMID:19926600
- TTN: implicated, IAGP PMID:27869827 | marker, IEP PMID:15345656 | implicated via orthology, IEA based on ttn.2 (Dre)
- ANKRD1: implicated, IAGP PMID:19525294
- LMNA: implicated, IAGP PMID:12628721; IAGP PMID:18926329; IAGP PMID:22224630; 1 more
- OGDHL: implicated via orthology, IEA based on Ogdh1 (Dme)
- PROX1: implicated via orthology, IEA based on Prox1 (Mmu)
- CXCR3: implicated via orthology, IEA based on Cxcr3 (Rno)
- SRF: implicated via orthology, IEA based on Srf (Mmu)
- MYH2: implicated via orthology, IEA based on Mhc (Dme)
- RBPJ: implicated, IAGP PMID:10600520
- ISL1: implicated, IAGP PMID:30536204
- DSP: implicated, IAGP PMID:11063735
- ORAI2: implicated via orthology, IEA based on Orai (Dme)
- PTPN11: implicated via orthology, IEA based on Ptpn11 (Mmu)
- ORAI1: implicated via orthology, IEA based on Orai (Dme)
- APOE: implicated, IAGP PMID:16714771
- TPM2: implicated via orthology, IEA based on Tm2 (Dme)
- AXIN2: marker via orthology, IEA based on Axin2 (Rno)
- CENPF: implicated via orthology, IEA based on Cenpf (Mmu)
- TNNI2: implicated via orthology, IEA based on wupA (Dme)
- JAG1: implicated via orthology, IEA based on Ser (Dme)
- MIR675: marker via orthology, IEA based on Mir675 (Rno)
- PPARGC1A: implicated via orthology, IEA based on Ppargc1a (Rno)
- PPA1 (inorganic pyrophosphatase 1): implicated via orthology, IEA based on PPA2 (Sce)
- PPP3R1: implicated via orthology, IEA based on Ppp3r1 (Mmu) | implicated, IDA PMID:15012912
- TBX20: implicated via orthology, IEA based on Tbx20 (Mmu)
- MBNL3: implicated via orthology, IEA based on mbl (Dme)
- CXCL1: marker via orthology, IEA based on Cxcl1 (Rno)
- TIMP3: implicated via orthology, IEA based on Timp3 (Mmu)
- MTPN: marker, IEP PMID:8508536
- S100B: marker, IEP PMID:18068619
- EGFR: implicated via orthology, IEA based on Egfr (Rno)
- ORAI3 (ORAI calcium release-activated calcium modulator 3): implicated via orthology, IEA based on Orai (Dme)
- ICAM3 (intercellular adhesion molecule 3): implicated via orthology, IEA based on icam3 (Dre)
- EMD: implicated, IAGP PMID:24997722
- MED1 (mediator complex subunit 1): implicated via orthology, IEA based on Med1 (Mmu)
- SP4: implicated, IDA PMID:15972724
- DYRK1A: implicated via orthology, IEA based on Dyrk1a (Rno)
- LTBP2: implicated via orthology, IEA based on Ltbp2 (Rno)
- ABCC9: implicated, IAGP PMID:15034580
- PPA2: implicated via orthology, IEA based on PPA2 (Sce)
- TPM4: implicated via orthology, IEA based on Tm2 (Dme)
- COX7A1: implicated via orthology, IEA based on Cox7a1 (Mmu)
- H19: implicated via orthology, IEA based on H19 (Rno)
- AGTR2 (angiotensin II receptor type 2): marker via orthology, IEA based on Agtr2 (Rno) | marker, IEP PMID:9815151
- HOPX: marker, IEP PMID:12920479
- TXN: marker, IEP PMID:12870673
- CASP9: marker via orthology, IEA based on Casp9 (Rno)
- NR2F2: implicated via orthology, IEA based on Nr2f2 (Mmu)
- FADS2: marker, IEP PMID:24284026
- DES (desmin): marker, IEP PMID:29556622 | implicated, IAGP PMID:28171858
- MYH6: implicated via orthology, IEA based on Mhc (Dme), Myh6 (Mmu)
- MYH3: implicated via orthology, IEA based on Mhc (Dme)
- DAG1: implicated via orthology, IEA based on Dag1 (Mmu)
- COL8A1: marker, IEP PMID:27936202
- TMOD1: implicated via orthology, IEA based on Tmod1 (Mmu)
- MTCH2: implicated via orthology, IEA based on Mtch (Dme)
- DSC2: marker via orthology, IEA based on Dsc2 (Rno)
- MTCH1: implicated via orthology, IEA based on Mtch (Dme)
- RTF1 (RTF1 homolog, Paf1/RNA polymerase II complex component): implicated via orthology, IEA based on Rtf1 (Mmu)
- DSG2: implicated, IAGP PMID:18678517 | marker via orthology, IEA based on Dsg2 (Rno)
- COL4A5: marker, IEP PMID:27936202
- NOS2: marker, IEP PMID:12123766; IEP PMID:15698596
- PRKCA: implicated, IAGP PMID:9918525
- CELF4: implicated via orthology, IEA based on bru3 (Dme)
- CACNG8: marker, IEP PMID:26710323
- PTGER4: implicated via orthology, IEA based on Ptger4 (Mmu)
- MYH4: implicated via orthology, IEA based on Mhc (Dme)
- MMP2: marker, IEP PMID:11034943
- EEF1A1: implicated via orthology, IEA based on TEF2 (Sce)
- NPPB: marker, IEP PMID:24275554; IEP PMID:18068619
- FAS: marker via orthology, IEA based on Fas (Rno)
- MDM4 (MDM4 regulator of p53): implicated via orthology, IEA based on Mdm4 (Mmu)
- MTIF3: implicated via orthology, IEA based on Mtif3 (Mmu)
- BCL2: marker via orthology, IEA based on Bcl2 (Rno)
- CELF5: implicated via orthology, IEA based on bru3 (Dme)
- RBFOX1: marker, IEP PMID:28949795
- CTF1: implicated, IAGP PMID:11058912
- COL9A1: marker, IEP PMID:27936202
- AGT: marker via orthology, IEA based on Agt (Rno)
- GJA1: marker, IEP PMID:12619876 | marker via orthology, IEA based on Gja1 (Rno)
- CTSL: implicated via orthology, IEA based on Ctsl (Mmu)
- MEF2A: implicated, IMP PMID:16469744
- PPCDC: implicated via orthology, IEA based on CAB3 (Sce), SIS2 (Sce), VHS3 (Sce)
- YME1L1: implicated via orthology, IEA based on Yme1l1 (Mmu)
- CXCL3: marker via orthology, IEA based on Cxcl1 (Rno)
- STIM2 (stromal interaction molecule 2): implicated via orthology, IEA based on Stim (Dme)
- CAMK2D: implicated via orthology, IEA based on Camk2d (Rno)
- COL21A1: marker, IEP PMID:27936202
- MYH8: implicated via orthology, IEA based on Mhc (Dme)
- AGTR1: implicated via orthology, IEA based on Agtr1a (Rno)
- CDK8: implicated, IAGP PMID:34815954
- MYH15: implicated via orthology, IEA based on Mhc (Dme)
- MYH1 (myosin heavy chain 1): implicated via orthology, IEA based on Mhc (Dme)
- COL1A2: marker, IEP PMID:27936202
- FKRP: implicated, IAGP PMID:15833432
- ECE1: marker, IEP PMID:11145756
- GNAQ: implicated via orthology, IEA based on Gnaq (Mmu)
- MYH13: implicated via orthology, IEA based on Mhc (Dme)
- PDLIM5: implicated via orthology, IEA based on Pdlim5 (Mmu)
- MMP1: marker, IEP PMID:17178334 | implicated, IDA PMID:12167381
- GATA5: implicated, IAGP PMID:25543888
- CSRP3: implicated, IAGP PMID:12507422
- HP (haptoglobin): marker, IEP PMID:16360363
- DLL1: implicated via orthology, IEA based on Delta (Dme)
- NFATC4: implicated, IAGP PMID:12939651
- RAB1A (RAB1A, member RAS oncogene family): implicated via orthology, IEA based on Rab1a (Mmu)
- CAT: marker, IEP PMID:10652196
- TNNI3: implicated, IAGP PMID:15070570 | implicated via orthology, IEA based on Tnni3 (Rno), wupA (Dme)
- EXOSC1: implicated via orthology, IEA based on CSL4 (Sce)
- CAP2: implicated via orthology, IEA based on Cap2 (Mmu) | implicated, IAGP
- NPPA: marker, IEP PMID:24275554
- PDCD1: implicated via orthology, IEA based on Pdcd1 (Mmu)
- GPX1: implicated, IAGP PMID:18940188
- OBSCN (obscurin, cytoskeletal calmodulin and titin-interacting RhoGEF): marker, IEP PMID:15345656
- COL3A1: marker, IEP PMID:27936202
- PPP3CA: implicated via orthology, IEA based on Ppp3ca (Mmu)
- LRRC10: implicated via orthology, IEA based on Lrrc10 (Mmu)
- MAP3K7: marker, IEP PMID:27249171
- RTTN: implicated via orthology, IEA based on ana3 (Dme)
- COL18A1: implicated via orthology, IEA based on Mp (Dme)
- MYH7B: implicated via orthology, IEA based on Mhc (Dme)
- MBNL2: implicated via orthology, IEA based on mbl (Dme)
- CD40: marker, IEP PMID:9495297
- TPM1 (tropomyosin 1): implicated via orthology, IEA based on Tm2 (Dme)
- ADRB1: implicated via orthology, IEA based on Adrb1 (Rno)
- CXCL2: marker via orthology, IEA based on Cxcl1 (Rno)
- TNF: marker, IEP PMID:14984724 | implicated via orthology, IEA based on Tnf (Mmu)
- CASP3: marker via orthology, IEA based on Casp3 (Rno)
- PHC1: implicated via orthology, IEA based on Phc1 (Mmu)
- GDF1 (growth differentiation factor 1): marker, IEP PMID:24275554
- UBE2I: marker, IEP PMID:23360823
- RXRA: implicated via orthology, IEA based on Rxra (Mmu)
- CACNB4: implicated, IAGP PMID:29495422
- IRX5: marker, IEP PMID:16753336
- HLA-DQB1: implicated, IAGP PMID:9220309
- MRPS12: implicated via orthology, IEA based on MRPS12 (Sce)
- BCL2L1: marker via orthology, IEA based on Bcl2l1 (Rno)
- EEF1A2: implicated via orthology, IEA based on TEF2 (Sce)
- DNM1L: implicated via orthology, IEA based on Dnm1l (Mmu)
- TP53: marker via orthology, IEA based on Tp53 (Rno)
- TNNI1: implicated via orthology, IEA based on wupA (Dme)
- SNAI1: implicated via orthology, IEA based on Snai1 (Mmu)
- GCH1: marker, IEP PMID:15698596
- RPS6KB1: marker via orthology, IEA based on Rps6kb1 (Rno)
- LMOD2: implicated via orthology, IEA based on Lmod2 (Mmu), lmod2b (Dre)
- CELF6: implicated via orthology, IEA based on bru3 (Dme)
- IRF4: marker, IEP PMID:23589561
- LDB3: implicated, IAGP PMID:20852297; IAGP PMID:14660611; IAGP
- MYOCD: implicated via orthology, IEA based on Myocd (Mmu) | marker, IEP PMID:12920479
- SDHAF4: implicated via orthology, IEA based on Sdhaf4 (Mmu)
- TRDN: marker, IEP PMID:17400717
- DNER: implicated via orthology, IEA based on wry (Dme)
- ERBB2: implicated via orthology, IEA based on Erbb2 (Mmu) | marker, IEP PMID:15685397
- TNNT2: implicated, IAGP PMID:11684629
- BAG3: implicated via orthology, IEA based on bag3 (Dre)
- EEF1A1P5: implicated via orthology, IEA based on TEF2 (Sce)
- RBM24: implicated via orthology, IEA based on Rbm24 (Mmu)
- PSEN1: implicated via orthology, IEA based on Psn (Dme)
- OGDH: implicated via orthology, IEA based on Ogdh1 (Dme)
- ICAM1: implicated via orthology, IEA based on icam3 (Dre)
- RANBP1: marker, IEP PMID:25341891
- DICER1: implicated via orthology, IEA based on Dicer1 (Mmu)
- SOD2: implicated via orthology, IEA based on Sod2 (Mmu) | implicated, IAGP PMID:10425186
- ESRRB: implicated via orthology, IEA based on Esrrb (Mmu)
- CASP8: marker via orthology, IEA based on Casp8 (Rno)
- IL13RA2: marker, IEP PMID:18362439
- MYH7: implicated via orthology, IEA based on Mhc (Dme) | implicated, IAGP PMID:11106718
- PRKCB: implicated, IAGP PMID:9918525
- C10orf71: implicated via orthology, IEA based on 3425401B19Rik (Mmu)
- ILK: implicated via orthology, IEA based on Ilk (Mmu)
- STIM1 (stromal interaction molecule 1): implicated via orthology, IEA based on Stim (Dme)
- NCOA6: implicated via orthology, IEA based on Ncoa6 (Mmu)
- CELF3: implicated via orthology, IEA based on bru3 (Dme)
- PLN: implicated via orthology, IEA based on pln1 (Dre)

Associated genes: implicated, IAGP (9):
FLII, GET3, MYZAP, NEXN, NRAP, POPDC2, RRAGC, TNNI3K, VEZF1

Shown not to apply (4):
- ACE (angiotensin I converting enzyme): not implicated, IAGP PMID:9270088
- AGT : not implicated, IAGP PMID:9270088
- ITPR1 (inositol 1,4,5-trisphosphate receptor type 1): not implicated, IDA PMID:8567977
- LDB3 : not implicated, IAGP PMID:26419279

Further genes annotated to more specific terms (31):
MYPN SGCZ LMNB1 SGCD ADRB3 JPH2 AIFM1 CRYAB FKTN BAG5 TRPC5 RPL3L MYBPC3 SLC25A4 LAMA4 PRDM16 DOT1L TCAP RAF1 RYR2 CYP11B2 SGCG SDHA DNAJC19 LMNB2
GATAD1 TNNC1 SCN5A STAT3 ACTN2 HLA-DQA1
